PMC3416606 F1
Homo sapiens, Enrichr library PFOCR Pathways 2023

Study: PMC3416606
Set type: genes read from a pathway figure of a published paper
Resource: https://pfocr.wikipathways.org/

Genes (16):
BDH1, ENO2, ENO1B, ADH5, PGK1, IDH2, MDH2, IDH1, GPD2, MDH1, TAL1, ENO1, ADH4, GPD1, ACO2, ACO1
